nuclear receptor-mediated bile acid signaling pathway
Xenopus tropicalis, Gene Ontology annotations

A nuclear receptor-mediated signaling pathway initiated by a bile acid binding to an intracellular receptor of the nuclear receptor protein family, and ending with regulation of a downstream cellular process, e.g. transcription.

Identifier: GO:0038185
Synonyms: farnesoid X receptor signaling pathway; FXR signaling pathway; intracellular bile acid receptor signaling pathway
Parent terms: is a bile acid signaling pathway; is a nuclear receptor-mediated signaling pathway
Aspect: biological process
Evidence codes: IEA electronic annotation

Genes annotated directly (1):
- nr1h4 (nuclear receptor subfamily 1 group H member 4): acts upstream of or within, IEA
